DSN1
Saccharomyces cerevisiae, YeastEnrichr library PPI Hubs BioGRID 2018

Set type: interaction partners of the named gene

Genes (496):
RPB5, IOC2, RPL9A, SCD6, RPL32, RPS29B, SPT16, NOP8, TAF14, SYH1, RPC53, MTW1, SUB1, SUP35, HSK3, RPC37, ACS2, SNF6, CDC33, GAT1, CKB1, CST6, NET1, LSP1, KAR2,
NOP12, RPS8A, ARP5, UTP13, MBF1, RPL16A, RPL1B, RPO31, CBF5, RPA34, TEF2, ERV46, RPL8B, DBF4, ATP1, DBP8, TIF6, ACT1, RPS2, RPS25A, FKH1, MOT1, RPL10, RPL24B, RFA3,
RPL36B, KRE33, SEA4, EFR3, CDC3, RPS11B, RPS19B, APC1, PKH2, RPL17A, SET2, HTB1, HMO1, CBF2, SLM2, RPL15A, GDH1, IOC3, ADE5, SLK19, SSB1, PGK1, GUS1, ESF1, RET1,
HHO1, RPS13, RPL23A, RPL26B, LSM4, SFH1, HRP1, ABF2, RPL25, MOT2, DIM1, RPS23A, RPA49, THO1, NOP2, SBP1, NUF2, CKA1, RFC3, DRS1, CSL4, EBP2, MKT1, PTC5, TCP1,
TDH2, RPS5, GAR1, PHO84, SSF1, NEW1, CDC7, VMA2, DUO1, ELP3, RPS20, RPL3, MBP1, CDC12, HIS3, RPS16B, RPS7B, EFT2, FBA1, AME1, RPL24A, CHL4, RPL5, UTP30, BMH1,
RPS9A, CCT6, STM1, SWI1, FAS2, DBP3, RPL38, TOP1, FKS1, DAM1, YME2, UTP15, PRT1, GLC7, SRP54, TCB3, TCO89, ISW2, RPC17, PAB1, HTB2, DHH1, RPA43, SSB2, RPO41,
RPS17B, SSA2, LOC1, VPS35, ACC1, SSE1, TAF9, LSB3, SPN1, SHM1, TIF4631, GBP2, RPA190, LST8, PDC1, IPL1, PIL1, RTN1, SSA1, RPS30A, NOP4, SPC105, SCP160, NIP1, SHS1,
HAS1, TCB2, CTF19, RPL16B, IMD2, TIF35, TUB2, RPL4A, FPR3, SPS1, RPL14A, RPS24A, RPL18B, RSC2, EIS1, TAF6, YCR087C-A, MPT5, GCD11, MRH1, CMR1, RPS12, DAD2, RTT102, TSC11,
BNI5, CRP1, MAK21, HHF1, SPC24, RPS27B, PAM1, SRP1, YDJ1, SAS10, RVB1, RPL30, RPL22A, NHP6B, FUN12, CEP3, RPC10, RPL4B, RPL7A, NOG1, SVL3, RPL6B, SUM1, SUI2, SSD1,
IES1, RFC2, BEM2, TAF12, TOR1, UBR2, BMS1, DED1, RPS18A, POL2, UBA4, RPS6B, UTP22, YRA1, TIF4632, IMP4, NOG2, RPS4B, STU2, RPB8, YAP1, REB1, TAF5, SPC19, PIF1,
CTF13, RSC3, VPS29, CHD1, NKP1, RNH202, CCR4, RPS3, ARC1, PDB1, NOP56, RPP0, RPO26, KIN2, HRK1, URA2, MGM101, FAS1, CKB2, DBP9, RPL2A, CSM1, BGL2, JIP4, RPS1A,
VIP1, IES2, RPL12B, SPT15, PTC7, TAF10, NOP58, RVB2, RPL14B, NUG1, ERB1, UTP7, BUB3, RPL11B, RPD3, SYP1, ARB1, EDC3, ARP7, SKP1, RGA1, MAK16, ASC1, PMA1, SSC1,
NMD2, VPS1, RPL8A, RPC19, FAA4, PBP4, RPL26A, YSP2, RFC4, NOT3, RPL13B, RRP3, ARP4, NPL3, HAL5, SNU13, SEN1, SUI3, NKP2, TFC3, RPC40, STE7, INP53, NOP14, CKA2,
DAD1, PET9, FMP52, SNF2, DBP10, PEP8, MDJ1, CCT8, YRF1-1, SGV1, UTP23, RSC4, MUB1, ITC1, UTP10, FKH2, RPL20A, SEH1, MIF2, NOP1, CDC14, SRO9, TIF2, MCM16, KRE28,
RSC30, CDC48, LOA1, NAB2, CTF3, DAD4, TUB1, NHP2, DAD3, TIF3, CDC39, YGR054W, SWI3, KRI1, ATP2, GIN4, FIN1, CSE4, SPT5, TIF34, RBG1, HRR25, RPL7B, RPL40A, NNF1,
NOC2, CDC19, RPB10, MAD1, PDC2, OKP1, DSN1, HIR2, PSH1, IMD4, CCT2, GLO3, TIM44, YTA7, AKL1, RFC5, MCM22, ADE3, LRS4, RPB2, ENO2, ADH1, TOP2, RPL33A, RPL34A,
RPG1, CBF1, KOG1, ARP9, IMD3, RPL28, GFD1, DEF1, MAM1, UBP3, NDE1, EAP1, CLU1, SLI15, WHI3, RRP5, YRA2, BIR1, PDA1, RNQ1, MIS1, RFC1, SKT5, HCA4, RPS26B,
STH1, MRPS18, EGD1, RSC9, SNF5, NPL6, DLS1, INO80, DCP2, NSL1, RPS29A, ASG1, RPL27B, MSS116, PAT1, RPS9B, BFR1, RPL35B, CIC1, POL1, RPS22A, RPS15, RPL31A, RPA135, TAF4,
NHP6A, RSC8, RPL43B, RPO21, GPM1, VPS17, NSR1, RPL19B, PBP1, MCM21, BUB1, INP52, CDC11, GAL11, RPC82, HHT1, EGD2, RFA1, RPL6A, ARP8, RSC6, MPS1, UTP14, RPL21A, RPS28B,
ASK1, HTA2, DBP2, RPA12, HEK2, HEL2, ISW1, RPS7A, RPS14A, CDC10, IML3, RSC58, RPP2A, NDC80, TOD6, RAD52, CNN1, SPC34, YEF3, RPS1B, SPC25
